MCAT
Homo sapiens, Enrichr library BioPlex 2017

Set type: proteins that physically interact with the named protein or belong to its complex
Resource: http://bioplex.hms.harvard.edu/

Genes (13):
MRPL4 MRPS34 RBM3 ZYG11B MRPS11 TAF5 ZNF324B ALAS1 DDX28 HNRNPA1 METTL17 MRPS15 MALSU1
